Organism: Gallus gallus
Source: Gene Ontology annotations
Aspect: biological process
Evidence codes: IBA biological aspect of ancestor; IEA electronic annotation; ISS sequence or structural similarity

Genes annotated directly (4):
- SEMA4D (semaphorin 4D): involved in, IEA
- SLITRK1 (SLIT and NTRK like family member 1): involved in, IEA
- ROBO1 (roundabout guidance receptor 1): involved in, IEA
- NTRK2 (neurotrophic receptor tyrosine kinase 2): involved in, ISS

Genes annotated directly: involved in, IBA (5):
CHODL, MAP6, PLXNB2, PLXNB3, PLXND1

Further genes annotated to more specific terms (16):
- BMPR2 (bone morphogenetic protein receptor type 2)
- CDH2 (cadherin 2)
- DSCAM (DS cell adhesion molecule)
- EFNA5 (ephrin A5)
- GOLGA4 (golgin A4)
- ISLR (immunoglobulin superfamily containing leucine rich repeat)
- ISLR2 (immunoglobulin superfamily containing leucine rich repeat 2)
- JUP (junction plakoglobin)
- MAP3K13 (mitogen-activated protein kinase kinase kinase 13)
- NTN1 (netrin 1)
- POU4F2 (POU class 4 homeobox 2)
- SEMA7A (semaphorin 7A)
- TRPV2 (transient receptor potential cation channel subfamily V member 2)
- TWF2 (twinfilin actin binding protein 2)
- VIM (vimentin)
- ZFYVE27 (zinc finger FYVE-type containing 27)

GO term: positive regulation of axonogenesis
Any process that activates or increases the frequency, rate or extent of axonogenesis.
Identifier: GO:0050772
Synonyms: up regulation of axonogenesis; up-regulation of axonogenesis; upregulation of axonogenesis
Parent terms: is a positive regulation of cell projection organization; is a positive regulation of neurogenesis; is a regulation of axonogenesis
Regulates: positively regulates axonogenesis
Child terms with annotated genes: positive regulation of axon extension (15); positive regulation of collateral sprouting (3)
